# NEURODEVELOPMENTAL DISORDER WITH LANGUAGE IMPAIRMENT, AUTISM, AND ATTENTION DEFICIT-HYPERACTIVITY DISORDER

Organism: Homo sapiens
Source: Rat Genome Database disease ontology annotations
Evidence codes: IAGP association of genotype and phenotype

This disease is characterized by speech delay and language difficulties, behavioral abnormalities, and variably impaired intellectual development (in most patients).

Genes annotated directly (1):
- CAPRIN1 (cell cycle associated protein 1): IAGP from ClinVar; IAGP from OMIM; IAGP from ClinVar PMID:25741868; 1 more

Identifier: DOID:9007586
Synonyms: NEDLAAD
Parent terms: is a attention deficit hyperactivity disorder; is a autistic disorder; is a Neurodevelopmental Disorders; is a language disorder
